# WDR72

Organism: Homo sapiens
Source: miEAA, NPInter mature

microRNAs (2):
hsa-miR-409-5p, hsa-miR-613
